beta-carotene 15,15'-dioxygenase activity
Caenorhabditis elegans, Gene Ontology annotations

Catalysis of the reaction: all-trans-beta-carotene + O2 = 2 all-trans-retinal.

Identifier: GO:0003834
Parent terms: is a oxidoreductase activity, acting on single donors with incorporation of molecular oxygen, incorporation of two atoms of oxygen
Aspect: molecular function
Evidence codes: IBA biological aspect of ancestor

Genes annotated directly (3):
- bcmo-1 (Beta,beta-carotene 9',10'-oxygenase): enables, IBA
- bcmo-2 (Beta,beta-carotene 9',10'-oxygenase): enables, IBA
- F49E10.2 (Carotenoid oxygenase): enables, IBA
